Relations of Homo sapiens MIR128-1 in curated interaction databases, through Pathway Commons

MIR128-1 interacts with AIMP1 (BioGRID) [PMID 28431233]; AIMP2 (BioGRID) [PMID 28431233]; APOBEC3B (BioGRID) [PMID 28431233]; ATF1 (BioGRID) [PMID 28431233]; ATXN2 (BioGRID) [PMID 28431233]; ATXN2L (BioGRID) [PMID 28431233]; C1QBP (BioGRID) [PMID 28431233]; CASC3 (BioGRID) [PMID 28431233]; CELF1 (BioGRID) [PMID 28431233]; CPSF6 (BioGRID) [PMID 28431233]; CRTAP (BioGRID) [PMID 28431233]; DARS1 (BioGRID) [PMID 28431233]; DDX1 (BioGRID) [PMID 28431233]; DDX21 (BioGRID) [PMID 28431233]; DDX23 (BioGRID) [PMID 28431233]; DDX3X (BioGRID) [PMID 28431233]; DHX36 (BioGRID) [PMID 28431233]; DHX37 (BioGRID) [PMID 28431233]; EIF2AK2 (BioGRID) [PMID 28431233]; EPRS1 (BioGRID) [PMID 28431233]; FAM98A (BioGRID) [PMID 28431233]; FUS (BioGRID) [PMID 28431233]; G3BP2 (BioGRID) [PMID 28431233]; HNRNPA0 (BioGRID) [PMID 28431233]; HNRNPA1 (BioGRID) [PMID 28431233].
MIR128-1 interacts with HNRNPA2B1 (BioGRID) [PMID 28431233]; HNRNPA3 (BioGRID) [PMID 28431233]; HNRNPF (BioGRID) [PMID 28431233]; HNRNPH1 (BioGRID) [PMID 28431233]; HNRNPH2 (BioGRID) [PMID 28431233]; HNRNPH3 (BioGRID) [PMID 28431233]; HNRNPK (BioGRID) [PMID 28431233]; HNRNPL (BioGRID) [PMID 28431233]; HNRNPM (BioGRID) [PMID 28431233]; HNRNPR (BioGRID) [PMID 28431233]; IARS1 (BioGRID) [PMID 28431233]; IGF2BP1 (BioGRID) [PMID 28431233]; IGF2BP2 (BioGRID) [PMID 28431233]; IGF2BP3 (BioGRID) [PMID 28431233]; KARS1 (BioGRID) [PMID 28431233]; KNOP1 (BioGRID) [PMID 28431233]; LARP7 (BioGRID) [PMID 28431233]; LARS1 (BioGRID) [PMID 28431233]; LIN28A (BioGRID) [PMID 28431233]; LIN28B (BioGRID) [PMID 28431233]; LRPPRC (BioGRID) [PMID 28431233]; LSM10 (BioGRID) [PMID 28431233]; LSM11 (BioGRID) [PMID 28431233]; MARS1 (BioGRID) [PMID 28431233]; MATR3 (BioGRID) [PMID 28431233].
MIR128-1 interacts with MSI2 (BioGRID) [PMID 28431233]; NOL6 (BioGRID) [PMID 28431233]; NONO (BioGRID) [PMID 28431233]; NUDT16L1 (BioGRID) [PMID 28431233]; NUFIP2 (BioGRID) [PMID 28431233]; PDCD11 (BioGRID) [PMID 28431233]; PGAM5 (BioGRID) [PMID 28431233]; PRMT1 (BioGRID) [PMID 28431233]; PTBP1 (BioGRID) [PMID 28431233]; PTBP3 (BioGRID) [PMID 28431233]; PUF60 (BioGRID) [PMID 28431233]; PURA (BioGRID) [PMID 28431233]; PURB (BioGRID) [PMID 28431233]; QARS1 (BioGRID) [PMID 28431233]; RARS1 (BioGRID) [PMID 28431233]; RBFOX2 (BioGRID) [PMID 28431233]; RBM10 (BioGRID) [PMID 28431233]; RBM12B (BioGRID) [PMID 28431233]; RBM14 (BioGRID) [PMID 28431233]; RBM14-RBM4 (BioGRID) [PMID 28431233]; RBM17 (BioGRID) [PMID 28431233]; RBM4 (BioGRID) [PMID 28431233]; RTCA (BioGRID) [PMID 28431233]; RTCB (BioGRID) [PMID 28431233]; SF3B1 (BioGRID) [PMID 28431233].
MIR128-1 interacts with SF3B2 (BioGRID) [PMID 28431233]; SF3B3 (BioGRID) [PMID 28431233]; SF3B4 (BioGRID) [PMID 28431233]; SFPQ (BioGRID) [PMID 28431233]; SPOUT1 (BioGRID) [PMID 28431233]; SYNCRIP (BioGRID) [PMID 28431233]; TAF15 (BioGRID) [PMID 28431233]; TENT2 (BioGRID) [PMID 28431233]; TRA2A (BioGRID) [PMID 28431233]; TRA2B (BioGRID) [PMID 28431233]; U2SURP (BioGRID) [PMID 28431233]; UPF1 (BioGRID) [PMID 28431233]; USP36 (BioGRID) [PMID 28431233]; UTP20 (BioGRID) [PMID 28431233]; YBX1 (BioGRID) [PMID 28431233]; YBX2 (BioGRID) [PMID 28431233]; YBX3 (BioGRID) [PMID 28431233]; ZFR (BioGRID) [PMID 28431233].